Organism: Caenorhabditis elegans
Source: WormEnrichr library GO Biological Process AutoRIF
Set type: genes linked to the term through PubMed papers that mention both

Genes (9):
abu-11 amt-4 bar-1 daf-16 dpy-22 let-23 lin-12 sel-8 sir-2.1

Gene list: glutamine family amino acid biosynthetic process (GO:0009084)
